Organism: Mus musculus
Source: Alliance of Genome Resources disease annotations
Evidence codes: IEA electronic annotation

Associated genes (1):
- Col11a1 (collagen, type XI, alpha 1): implicated via orthology, IEA based on COL11A1 (Hsa)

Disease: autosomal dominant nonsyndromic deafness 37
An autosomal dominant nonsyndromic deafness that has material basis in heterozygous mutation in the COL11A1 gene on chromosome 1p21.1.
Identifier: DOID:0070601
Synonyms: autosomal dominant deafness 37; DFNA37; HEARING LOSS, AUTOSOMAL DOMINANT 37
Parent terms: is a autosomal dominant nonsyndromic deafness
